# regulation of platelet aggregation

Organism: Gallus gallus
Source: Gene Ontology annotations
Aspect: biological process
Evidence codes: IBA biological aspect of ancestor; IEA electronic annotation; ISS sequence or structural similarity

Any process that modulates the rate, frequency or extent of platelet aggregation. Platelet aggregation is the adhesion of one platelet to one or more other platelets via adhesion molecules.

Genes annotated directly (2):
- CELA2A (chymotrypsin like elastase family member 2A): involved in, IBA
- SYK (spleen associated tyrosine kinase): involved in, ISS

Genes annotated directly: involved in, IEA (4):
ADGRG1, PRKCA, PRKCQ, VPS33B

Further genes annotated to more specific terms (6):
- C1QTNF1 (C1q and TNF related 1)
- MMRN1 (multimerin 1)
- PDPN (podoplanin)
- SH2B3 (SH2B adaptor protein 3)
- CD9 (CD9 molecule)
- EMILIN2 (elastin microfibril interfacer 2)

Identifier: GO:0090330
Parent terms: is a regulation of platelet activation; is a regulation of homotypic cell-cell adhesion
Regulates: regulates platelet aggregation
Child terms with annotated genes: negative regulation of platelet aggregation (3); positive regulation of platelet aggregation (3)
